# Alpha-Thalassemia

Organism: Homo sapiens
Source: Harmonizome dataset DisGeNET Gene-Disease Associations
Set type: disease
Association: gene-disease associations curated from genetic association studies
Measurement: genetic association by data aggregation from genome-wide association and other genetic association studies

Genes (80):
HBG2, CEBPD, PKD1, G6PD, FASTK, PMCH, COL9A3, HBA2, SMARCA2, AHSP, RAG2, CD34, HMOX1, EPGN, DOCK11, RGS6, TEK, CD19, F3, COMP, UGT1A8, UGT1A10, HBA1, FTMT, ACTB,
UGT1A1, HBS1L, SCN8A, HP, AP5Z1, ATAD1, OR10A4, ADCY9, TGFBR3, VCAM1, DAP, EPO, MSMB, TSPYL2, CD36, CDAN1, HAMP, UGT1A6, UGT1A4, LMLN, NPRL3, SEA, RNGTT, TP53, ATR,
PSMA5, HBB, LUC7L, RASA1, SCLT1, KLF1, RUNX1, HBD, COL9A1, CR1, CD37, TMPRSS13, LMNA, ZMPSTE24, BCL11A, COL9A2, SMARCA4, HBG1, MTHFR, HBZ, MYB, PGD, HFE, UGT1A7, MST1,
NSD1, SLCO1B1, ATRX, DAXX, TFRC

Link: https://www.disgenet.org/browser/0/1/0/C0002312
